Organism: Homo sapiens
Source: MSigDB 2026.2.Hs, KEGG MEDICUS pathways

Members (9):
CNTN1, CNTNAP1, EPB41L3, L1CAM, NFASC, NRCAM, PTPRZ1, SPTAN1, SPTBN2

Gene set: KEGG_MEDICUS_REFERENCE_CNTN1_INTERACTIONS
Pathway Definition from KEGG: (CNTN1,NFASC,L1CAM,NRCAM,PTPRZ1) == CNTN1+CNTNAP1 -> (EPB41L3+SPTAN1+SPTBN2). CNTN1 interactions. Pathway ID: N01936. Pathway type: Reference. Pathway class: nt06546 IgSF CAM signaling.
Exact source: N01936
